Organism: Homo sapiens
Source: Enrichr library Azimuth 2023
Set type: marker genes of a cell type
Resource: https://azimuth.hubmapconsortium.org/

Genes (9):
- DGKI (diacylglycerol kinase iota)
- FER1L6-AS2 (FER1L6 antisense RNA 2)
- FEZF2 (FEZ family zinc finger 2)
- HTR2C (5-hydroxytryptamine receptor 2C)
- IFNG-AS1 (IFNG regulatory antisense RNA 1)
- KCNQ5 (potassium voltage-gated channel subfamily Q member 5)
- NPSR1-AS1 (NPSR1 antisense RNA 1)
- NRXN3 (neurexin 3)
- PCDH11X (protocadherin 11 X-linked)

Set: Motor Cortex-cluster-FEZF2+ IFNG-AS1+ Layer 5-6 Glutamatergic Neuron
